Organism: Gallus gallus
Source: Gene Ontology annotations
Aspect: biological process
Evidence codes: IDA direct assay; IEA electronic annotation; ISS sequence or structural similarity

Genes annotated directly (2):
- ANXA2 (annexin A2): involved in, IDA PMID:10956650
- ORAI1 (ORAI calcium release-activated calcium modulator 1): involved in, IEA; ISS

Genes annotated directly: involved in, IEA (5):
CACNA1D, CACNB2, MYLK, STIM2, WFS1

Further genes annotated to more specific terms (17):
PDGFRB, GCG, P2RX7, F2RL3, PLCG1, LGALS3, CAV1, CEMIP, GSTO2, CAPN3, TRPV2, THY1, P2RX4, LOC107050773, TRPC3, STC1, GPER1

GO term: positive regulation of calcium ion transport
Any process that activates or increases the frequency, rate or extent of the directed movement of calcium ions into, out of or within a cell, or between cells, by means of some agent such as a transporter or pore.
Identifier: GO:0051928
Synonyms: positive regulation of calcium transport; up regulation of calcium ion transport; up-regulation of calcium ion transport; upregulation of calcium ion transport
Parent terms: is a positive regulation of monoatomic ion transport; is a regulation of calcium ion transport
Regulates: positively regulates calcium ion transport
Child terms with annotated genes: positive regulation of calcium ion import (5); positive regulation of calcium ion transmembrane transport (12)
